neurodevelopmental disorder with dysmorphic facies and behavioral abnormalities
Homo sapiens, Alliance of Genome Resources disease annotations

An autosomal dominant intellectual developmental disorder that has material basis in heterozygous mutation in the SRSF1 gene on chromosome 17q22.

Identifier: DOID:0070513
Synonyms: NEDFBA
Parent terms: is a autosomal dominant intellectual developmental disorder
Evidence codes: IAGP association of genotype and phenotype

Associated genes (1):
- SRSF1 (serine and arginine rich splicing factor 1): implicated, IAGP
